Set: Ectromelia virus ERPV hemagglutinin
Species: Homo sapiens
Database: Enrichr library Virus-Host PPI P-HIPSTer 2020
Set type: human proteins that interact, or are predicted to interact, with a virus or viral protein
Resource: http://phipster.org/

Genes (262):
ADRB2, ALPK2, AMY1A, AMY2A, AMY2B, APC, APP, ARF6, ARHGEF11, ARHGEF4, ARRB1, ARRB2, ATM, ATP1B1, ATXN3, AXL, B2M, BACE1, BACE2, BAG3, BAG6, BMPR1B, BRCA1, BSG, BTRC,
CADM2, CALR, CCL2, CCL8, CD2, CD200R1, CD200R1L, CD226, CD244, CD274, CD28, CD3E, CD4, CD40LG, CD7, CD79B, CD8A, CDC42, CDK2, CEACAM16, CEACAM4, COL12A1, COL14A1, COL21A1, COL22A1,
COL6A1, COL6A2, COL6A6, COL7A1, CSF2RB, CSNK2A1, CTLA4, CTNNB1, CUL4B, CXCL12, DHH, DIAPH1, DIRAS3, DTX3, EGFR, ELAVL1, EP300, EPOR, EPS15, ERBB2, ERBB3, ERBB4, ESR1, EVL, EZR,
F3, FAF1, FASLG, FBXW11, FLNA, FLT1, FLT4, FN1, GABRB1, GABRE, GABRQ, GNB1, GNB2, GNB3, GNB4, GRB2, GSK3B, HAPLN2, HDGF, HEPACAM, HGS, HLA-A, HLA-B, HLA-C, HLA-DMA,
HLA-DRB1, HLA-E, HLA-F, HLA-G, HLA-H, HMGB1, HPN, HRAS, HSPA4, HSPA5, ICAM1, ICOS, IGF1R, IGSF11, IGSF8, IGSF9, IGSF9B, IHH, IL17A, IL17F, IL1B, IL2RA, IL40, INSR, ISG15,
ITGA2, ITGA2B, ITGA4, ITGAD, ITGAE, ITGAL, ITGB1, ITGB4, ITGB5, JAM2, KAZALD1, KDR, KIR3DS1, KIT, KRAS, LILRB1, LILRB2, LMO2, LRRK1, LTA, LY6G6F, LYZ, MAP3K1, MAP3K3, MATN1,
MATN2, MATN3, MATN4, MDM4, MDN1, MET, MSN, MT-CO2, MT-CO3, MYH9, NEDD8, NPM1, NRAS, NRG2, NRP2, PAN2, PCSK9, PDE4D, PDGFRB, PFAS, PRNP, PRSS57, PSG11, PSG2, PSG8,
PSMD4, PTPRB, RAB10, RAB11A, RAB13, RAB26, RAB34, RAB5A, RAB5C, RAB6B, RAB9B, RAC2, RAD23B, RAET1L, RALA, RAP1A, RAP1B, RAPH1, RASL12, RHEB, RHOA, RHOH, RIT2, RPL13, RPS27A,
RRAS, RRAS2, SCN2B, SFN, SIGLEC6, SIRPA, SIRPB1, SIRPB2, SIRPG, SLAMF7, SMN1, SND1, SPACA3, SQSTM1, SRC, SRPK2, STAT1, STAT3, SUMO1, SUMO2, TAP2, TARS1, TDRD6, THPO, THY1,
TMIGD1, TNF, TNFRSF1A, TNFSF12, TP53, TRA, TRB, TRBC2, TRGV3, TRIB3, TRIM28, TTN, UBB, UBC, UBD, UBQLN4, UIMC1, ULBP1, ULBP2, UQCRFS1, VARS1, VCAM1, VCP, VEGFA, VIT,
VPREB3, VSTM2B, VWA1, VWA2, VWF, WASF1, YWHAB, YWHAE, YWHAG, YWHAH, YWHAQ, YWHAZ
